Gene set: BRCA1
Organism: Homo sapiens
Source: Harmonizome dataset ENCODE Transcription Factor Targets (part 4 of 4)
Set type: transcription factor
Association: target gene-transcription factor associations by binding of transcription factor near transcription start site of gene
Measurement: transcription factor DNA-binding by ChIP-seq
breast cancer 1, early onset. This gene encodes a nuclear phosphoprotein that plays a role in maintaining genomic stability, and it also acts as a tumor suppressor. The encoded protein combines with other tumor suppressors, DNA damage sensors, and signal transducers to form a large multi-subunit protein complex known as the BRCA1-associated genome surveillance complex (BASC). This gene product associates with RNA polymerase II, and through the C-terminal domain, also interacts with histone deacetylase complexes. This protein thus plays a role in transcription, DNA repair of double-stranded breaks, and recombination. Mutations in this gene are responsible for approximately 40% of inherited breast cancers and more than 80% of inherited breast and ovarian cancers. Alternative splicing plays a role in modulating the subcellular localization and physiological function of this gene. Many alternatively spliced transcript variants, some of which are disease-associated mutations, have been described for this gene, but the full-length natures of only some of these variants has been described. A related pseudogene, which is also located on chromosome 17, has been identified. [provided by RefSeq, May 2009] (NCBI Entrez Gene Database, 672)
Link: http://www.ncbi.nlm.nih.gov/gene/672

Genes, continued:
NUP205, PARP2, NAA25, ROCK2, SLC47A2, NOTCH2, POLK, SF3B4, FA2H, DDX28, ATXN3, ANKRD30BL, FKBP1B, CDKN2B-AS1, RUSC1, SSU72, AK7, FAM24B, DDIT3, EZH1, IL17B, IARS2, APP, ARMCX4, CPTP,
ETNK1, LOC100505666, INCENP, TCF12, EEF1AKMT3, FTSJ3, HACL1, ACP2, ENDOG, ANO10, DENND4A, RABGGTB, POLDIP2, FAM110A, PLXNB3, SLC16A1, NDOR1, AP2A2, NMB, JARID2, P3H4, EIF4E2, GNAI3, CREG1, GMCL1,
KMT5A, SNAPC3, AGPAT5, AP1S1, IRF2BPL, MTHFS, DPEP3, RNASEH1, AFDN, MAPK9, SPAG6, RGS5, ALG8, CHCHD6, TGS1, C1orf35, PITPNM1, HSPA4, ADAMTS16, CIMAP1C, MTHFD1, FAHD2B, CABLES1, CCDC22, OGDHL,
TMCC1, LRRC41, PLEKHA3, NPAT, CYRIB, ANKS1A, FSTL3, SPAG8, HOXC5, SGIP1, DHPS, GPHRB, GALNT10, RBBP4, NAE1, BLOC1S1-RDH5, FTH1, ARID3A, TAPT1, PATL1, INPP5K, MRPL35, MTX1, SLC43A1, METTL3,
CBX8, FBXO11, MT1DP, NTMT1, TMED10, CYP4F3, RNF122, SLC28A1, AHI1, MFAP5, ABCC4, SS18L2, OGFOD1, FICD, MIR4785, ARCN1, PDHA1, CHCHD3, ARL6IP1, NOL10, SEMA6C, NEDD8-MDP1, KRCC1, ARIH2, BCL6,
MYDGF, CEP41, CFAP263, SDK1, PSMB7, ARAF, SCRT2, SARM1, DMAC2L, RNF215, MINPP1, TAB3, MPI, SIAH1, SNX2, LOC100128531, NOC3L, GPR35, IVNS1ABP, SLC4A2, MZT2A, GCC2, SURF4, HSPB8, NACC1,
SELENOW, TFEB, RECQL4, CEP290, ADAMTS1, CC2D1B, SNORD1C, CCDC89, EXOC2, THPO, POLD3, RBMXL1, GLRX2, RAB11FIP3, HNRNPAB, AQP11, OIP5, CCDC144CP, KMT2E, MRPL3, FAS, PLA2G4A, CLCN7, NIPSNAP3A, DSCR9,
RRM2, SGK3, SLC25A13, RNF212, H2BC15, NPPC, CA5BP1, BUD31, SHQ1, DBIL5P, MRPL50, HLA-DQA1, MTMR9, RALY, STAT6, SNORD20, ARL11, AXDND1, RWDD2A, C5orf15, SIKE1, PAN3-AS1, DNAH6, IVD, BRCA1,
LOC100287036, JTB, MIR4734, BAIAP2L2, SPC24, MTARC1, LOC400548, PZP2P, MDP1, LOC374443, NAA30, SGF29, INTS6, MTM1, MPRIP, RPL18, AKAP7, PPP1R7, MOSPD2, SART3, MTFR1L, SWT1, SEC13, APIP, MOB1B,
INSR, SUZ12, PTPRT, LATS1, GPX3, KBTBD2, FZD4, DHX37, DDX60L, CSNK1G3, TAF12, SLC19A2, EIF3F, SUPT20H, CAMSAP1, PCDHAC1, KCTD20, SUPT16H, RSPH1, NECTIN3, CCNQ, ANXA2, THAP9, IFITM2, SUGP1,
ATOSA, NACA, KLF3, DAGLB, CYP11A1, ALOX5, SMCR8, CHST15, MED17, TBR1, CCR10, JADE3, TGIF2-RAB5IF, SACK1G, MFSD11, GSK3B, NUDT16, GET4, CAMK2N2, LOC728743, GLOD4, EBP, CD109, RCCD1, TIMP2,
ATG3, MCMBP, CLTCL1, HSD11B2, GTF2A1, SNORD34, RNF152, BCL2A1, PIGF, LYSMD4, CARHSP1, RAD18, RNF13, SAR1B, NLRX1, LRRC40, CEBPB, H4C13, ITSN1, PLOD1, FAM222B, SGO1, CLP1, ANKZF1, NUDT13,
SNHG1, ADCY10, KLRC4-KLRK1, EBNA1BP2, BBS10, LOC100506474, MMADHC, BFAR, LOC284950, FKBP11, PRTG, NUDT3, SNRNP35, MIR4514, MAML3, CLHC1, PGAP1, CARF, CEP70, HNRNPF, PRRC2C, BCAS3, SEMA4G, PPP1R26, CDC42EP3,
EAPP, ATPSCKMT, EGLN2, ARPC1B, SEPHS1, CFAP221, PUS7, ABCC5, CISD2, RBM12B-AS1, CCT6A2P, CD47, ABCB10, CUX1, NHEJ1, EIF5, NEK4, RGS9BP, LOC257396, FAM220A, ANTKMT, S100A14, LOC399815, MORN1, RALB,
TF, EXOG, ORC6, RPS12, ASXL1, IGFBP1, TGFB1, THG1L, CNNM1, GEMIN5, AAGAB, RALGPS1, PHPT1, MRPS11, ADGRG1, ERP44, ANXA11, NNT, CRTC1, RFC4, ITPKB, SGMS1, TAF15, LYST, FOXN4,
PPM1H, LOC644961, CLOCK, ANKRD63, PNMT, CXorf38, TAS1R3, ALKBH3, RLIG1, DTX4, IL4I1, ACADSB, CCL20, NUP54, EDEM1, FANCF, BCL7A, PAPOLA, MIR30A, PSMB8, ALG12, CTNND2, LYSMD3, GFI1, TMEM138,
SMPD3, PPIL3, STK32C, ACY1, MRPS16, TAF7, CHRNA9, DDX6, PPP1R12A, EXOC5, PPME1, SPATS2, NCAPD3, SMC1B, MMP14, LOC63930, CYP4F2, TSLIG2, NOG, LRWD1, CDT1, LIPT1, ANAPC13, ETFDH, BICD2,
CCDC180, BTG3, DYNLT2, SERAC1, EHD2, ARHGAP4, H3C1, NARS2, GTPBP3, GRK2, CUL1, SMIM7, METTL26, SLC37A2, CALM1, LMO1, CCNA2, MASTL, ITGA7, SLC35B3, CCNB1IP1, GLT8D1, FANK1, DTYMK, NME6,
PLEKHJ1, ZBED11, SSH3, KTI12, HDHD2, SNRPC, LETM2, AHDC1, CLCN6, NCMAP, DFFA, DESI2, TDG, SPAG5, FBXO45, MCC, MTRR, HMG20B, LOC642361, PCK1, ADPRS, PCOLCE, AKR1B1, SMC6, ANKRD18A,
RPSA, FIGNL1, SUPT7L, LOC284648, GLIS3, TBC1D12, RRAGC, FSAF1, EMX2OS, NSMCE2, NAPB, CSRNP2, FOXRED2, SLCO4A1, MRPL40, MAK16, SREK1IP1, HINFP, TOP6BL, SPA17, MPHOSPH8, BTBD19, GINS2, LOC100379224, MIR760,
CD248, PYGO2, MAGEF1, NIBAN1, ICAM5, SYNGR3, HPS3, EIF2A, PENK, RNF2, KAT6B, HOXC12, SLC1A4, RPUSD1, RNASE4, MYO1E, KCNK12, MIR3621, ATG16L1, ITFG1, SPOPL, GON7, MPC1, ZFTA, HSCB,
ST3GAL3, ETS2, TMEM183A, MVB12A, PAN3, PANK4, ABCC1, KHK, SAXO4, EBF2, C1QC, B4GALT5, EXOSC5, NOL4, H2AJ, ACP1, CLK2, MAP4K2, KLF17, AACS, TK1, FANCD2, RNF111, IFI30, NCBP3,
CALR3, MRPS14, ELF4, RBMX, ATRN, MKNK2, HCCS, POGLUT2, RPL4, CBL, INTS1, BMP6, ACSM5, LOC100507217, SOCS5, LPP-AS2, CASP10, LOC100134868, COQ4, NOB1, C1QTNF6, ATP6V1E1, PIEZO2, RPL23AP53, HIP1,
RCE1, MCRS1, CREBZF, AGO1, RNASEH2C, PIK3R4, BDP1, PDXP, RNF7, PNPLA2, GRM1, IGBP1, PDIA6, ITGA4, GPATCH2L, PCGF2, KANSL1L, KDELR2, EPS8, BCKDK, EPB41L4B, PSRC1, HSP90AA1, SYN1, ITPRID2,
PAM, CLPX, ACD, PRLR, SNX15, PNISR, RPAIN, DRC8, SNORA57, POT1, TBP, EVA1B, APOA2, BEST4, SNRPA1, GHRL, MIR4729, FAM86C1P, P2RX5, BORCS7-ASMT, PARP1, CRY1, HOTAIR, LOC339593, RPS5,
PRR19, SLC15A4, TM4SF19, PRDM10, DERL1, CDK7, FZD1, CDK20, NDUFA11, GSS, THAP1, CAPN10, ALG9, LMBRD1, RAB3GAP1, EML2, HNRNPA1P10, IL10RA, CEP250, MAP3K9, OSMR, MAML2, MTF1, PC, SLC20A2,
GADD45A, ABRAXAS2, RCAN1, PITRM1, FKBP1A-SDCBP2, SELENOO, ATP5F1D, PROS1, JPH2, LAPTM5, GTF2H2C, PDZD11, MIR589, FBXL17, HLF, ANKRD6, H2AC25, RHBG, RUFY2, RDX, ARID5B, SP1, APOL6, BBS12, SRSF4,
TBC1D22A, IPO13, PXYLP1, MTTP, NIPA1, GPR135, SPCS2, SNORD58B, COX20, HLA-L, ARHGAP21, PCDHGB6, SLC71A3P, CLDN7, DTWD2, TANC1, RPL32, VCF2, ERGIC3, SLC46A3, CDC40, B3GALT6, DEK, POM121, FAM161B,
REEP3, ALAS1, MOV10, RCAN3AS, PUM1, SLC22A4, ATP8B3, KCNJ4, EIF2AK3, MN1, FAM185A, TFAP2A, AIG1, RSRC2, SMPD1, NUP85, CPOX, TEAD2, IGF2BP2, THOC2, RAB27A, RBBP8, DRAP1, HILPDA, GPATCH8,
RWDD4, KNTC1, CSNK1A1, PARVG, SLC60A2, GGACT, HSPA5, HPF1, ALKBH2, MBP, BCKDHB, FSTL1, HOMER3, DNAJC19, KANSL3, CORO1C, LGI4, ARID1B, TEKTIP1, TLR1, MRPL52, ASPHD1, PSTK, ITPKC, INKA2,
HSPA8, MTA1, RAB3A, EOGT, FANCE, LIPM, FAM117A, LOC286190, STARD3, PABPC4, TDP2, BNC2, ANKRD37, COQ10A, KLHL17, NOA1, ITGB1BP1, DOC2GP, CLASP1, LY6E, RFFL, MTRES1, ARL6IP4, KIF4A, CLDND2,
CAPG, SRSF9, SNORA10, MIR4658, KREMEN2, PLSCR1, COL21A1, ACBD4, OSBPL2, C9orf43, RAD51D, GGCX, RELT, CD274, NAP1L1, SCARNA16, NCKAP1L, SCIMP, HMGB1, STK11IP, DENND6A, MPV17, LOC100507557, DAW1, GNG8,
ELMOD2, CLASRP, SEPTIN6, NET1, RHOQ, CTDP1, CRABP2, CFAP44, SNHG32, C22orf23, POU2F3, ANXA3, PKIG, MBD2, RPL39L, BTBD3, JRKL, MIR942, TCAF1, GRAMD2A, GEMIN8P4, H2BC18, SNORD27, CCDC85A, TECR,
PIP5KL1, LY6E-DT, MIR1538, OSER1, PIGM, CXXC1, SNORD124, SMCHD1, TMEM167A, PRKAR2A, MIR3614, LINC00313, CEP152, RNF216, TIAL1, H3-3A, CTNS, CRTC3, GRWD1, LOC284632, SPAST, TLE6, ECSIT, DGCR6L, IL13RA1,
PELI3, MARK1, MFAP1, MIR611, PI4K2B, GMDS, RSBN1, SLC12A6, MED4, RAB35, GMPR2, PHLDA1, BRAF, MIR769, CDKAL1, HSPA2, PCIF1, NUDT12, METTL25, PTK7, PKD2L2, CARNMT1, MIR4741, DSTN, LOC100128164,
BTRC, FDFT1, ARHGAP22, IFNGR1, GTF3C5, DHCR7, HMGXB3, GPAT3, DPH2, NUDC, MRPL32, LOC100507634, CFAP20, POU6F1, SAP25, CFDP1, TATDN3, BET1L, C19orf53, KCMF1, ABT1, OTX1, ABHD17B, BABAM2, CLPTM1L,
DUT, MIR4674, AMIGO3, KTN1-AS1, KIN, LMNB1, SEPHS2, ADAR, APOA1, MUM1, AGL, NSMAF, DENND1B, CCDC86, TBC1D3F, SURF6, FTLP10, FURIN, ABHD1, NUCLEOLIN, TFF1, PPP1R3E, CYTH1, CEP68, ANKMY1,
NDUFB7, OAZ2, FREM2, HNRNPA0, EME2, CEP15, GPR82, THEM4, RRN3, SMG1, DDIAS, BDH2, EIF4A2, DNTT, DCAF8, NIPAL1, CNEP1R1, BRPF3, MUS81, MAN1A1, CDPF1, RUNX3, EDC4, SELENOM, AS3MT,
SUCLA2, BCAT1, ARIH1, PALMD, FSIP1, EHD3, BCL2, SF3B1, CRABP1, APMAP, DCP2, CLPTM1, IGSF8, FOSB, PRCP, ITGB3, SMIM13, GAS2L1, DHX9, LTO1, SPATA12, PPP4C, ANKRD13D, ARFIP2, RBM4B,
EDC3, ATP1B1, PIGC, ADRA2A, LGR6, AGGF1, DRC12, MST1R, SNX33, PKIA, NUP107, INTS15, PEAR1, PROX1, MLLT3, SLITRK1, PCNP, COX17, ADGRG6, ACYP2, MAIP1, CEBPD, CCDC107, CIMAP1B, HCFC1,
DDO, HIPK3, CFL1P1, FANCL, NXPH4, LPAR5, PEF1, ECPAS, NR1D1, RMDN3, CDK5RAP1, RESF1, GLS, NHLRC1, PRC1, CX3CL1, RHPN1-AS1, DHX36, ARHGAP9, FYN, KIRREL2, GTPBP2, ANLN, CCND3, RIBC2,
SACK1D, PLEKHB2, TBC1D24, MSX2, TBXA2R, SWI5, HAGH, RP2, SPC25, RAD21L1, KRTCAP2, ISOC1, LRIG3, NFIL3, LINC02817, PIK3R2, SMYD3, NMT1, PCMTD1, BLCAP, SH2B1, FAAP24, CCDC162P, LONRF3, MAPDA,
ELF3, SCRIB, CD19, SCAMP4, HMX2, MDC1, LOC100287944, MRPL37, ARHGEF7, CABLES2, ORC4, ELAPOR2, CAMSAP2, LOC100289495, FKBP9, NUP50, FXYD1, BIN1, AP2M1, LOC100499484, TARBP1, CA9, MRPL47, CYP1A1, CHCHD2,
PCNA-AS1, RNF103-CHMP3, AGPS, KCTD19, CCAR1, CCDC50, LIN7C, ATF7IP, GOLGA4, METTL16, SYAP1, CAPNS1, PROB1, NR2E1, HSPA1L, PLEKHG2, MIR26A2, BORCS5, CDYL2, RAB3C, PDCD6IP, DDX41, CCN2, MIR3913-1, PRKCD,
HCN1, NDC1, GSDME, MFAP3L, HNRNPH3, PAK2, PAPSS1, CREB1, LOC256880, LINC00304, SLC35A4, ESYT2, NR3C1, DBR1, SLC7A5, LAMB1, PPY, PKNOX1, RPL26, SFI1, IER3IP1, LOC93622, SYT15, MAP2K7, CCNJL,
COL7A1, PSEN2, ADK, MIR4736, SMOX, CALCOCO1, CENPL, FOXC2, AMBP, KLHL27, CAST, RCBTB1, THAP8, IMP3, ARMC9, GATA3, CTSZ, CENPU, CTSH, TAF1A, LRRC23, SNORD65, GBA1LP, KIF11, CPA4,
SLC71A2, RP9, RPL29, BDKRB2, TMEM115, EPS8L3, CCNK, MINDY1, HADHB, MRPL58, NUP155, S100A11, PPP4R2, POLR1B, RPUSD4, YJU2B, DEDD2, MAN2B1, SMC2, THRAP3, MEIS1, TAF3, RPS13, SLC35A1, CYCS,
H4C12, C1orf74, DNAJC9-AS1, EPS8L2, AP3M2, MIR330, MAN1C1, HYPK, CENPW, CREBBP, MOGAT2, CDCA8, HNF1A, FHIT, MBTPS2, FADS3, HMGN3, STK32B, PHF14, BLVRA, CUTA, RNF32-DT, SNORD74, MOCOS, EFNB2,
HRH1, GPN2, ERI3, TCF7L2, RBM7, SNORD12, NR4A1, CD9, RAB33B, KIF2A, COPS6, STARD7, AFDN-DT, IL6, EMD, LOC100133091, PRND, HNRNPU, SQOR, HPS4, CHMP1A, SZT2, KIF18A, ARRB1, SOX10,
NFATC4, COMMD3-BMI1, RBM48, LRRC37A3, KCTD15, SLC35G1, HES4, SMARCE1, PI4KA, HOXC11, RDH14, MIR1224, PIGV, SRBD1, CLASP2, SENP2, ADPGK, SLC17A5, PKDREJ, KIF26A, OSBPL10, MARK2P9, DCUN1D4, ATP5F1C, CWF19L1,
CSRP1, SGSM3, TGM2, CIP2A, CD79A, SLC25A36, PLEKHO2, AIRIM, LGALS1, CEP95, EXT1, EMC10, EXT2, MIR25, CCR7, TMEM187, LOC100134368, CHMP4C, RNF121, GNL3, HAUS1, NCS1, GALNT12, COA6, SNORD110,
CDCA3, MIR3678, BBS4, HYAL3, KLHL2, MIR1229, MYO1F, ATP6V1D, DUS4L, H4C6, COX8A, MATCAP1, SLC39A10, CFAP184, PEX26, IFIH1, COX7A2L, CCDC40, SSB, KARS1, SLC4A8, SNORD44, ABTB2, KHDRBS1, SMG7,
ILKAP, ARMH1, IMPA2, POU4F1, FCF1, OSBP, HDDC3, HSPA9, PBRM1, SNORD58A, CAVIN2, RRP1, C16orf95, NAA38, DMRTA1, SUCLG1, DNAJC22, DDIT4, MRGPRG-AS1, RAD51C, BCAM, NCOR1, GDF5, BBLN, RAPH1,
FAM120A, RPL28, LGALS3, RAB2A, TMEM139, SLC25A6, OBSL1, MRPL18, JUN, SNORD18A, GDAP2, AP3D1, EXOSC8, BARHL1, SUCO, GLIPR1L2, GPR160, RCN1, HYCC1, PPAT, RAB24, LY75, TMC7, SPECC1L, PTPN23,
PTCD1, RNF20, PNRC2, KCNMB4, SLC39A9, CDC26, HIF1AN, PGM2, TEX2, CHEK1, ARMH4, CLSTN3, PDLIM7, RHPN2, MYCL, CHD1, CDC25A, SETD4, HOXA5, MLXIPL, OSGIN1, MID1, ATG7, MIR4519, METAP1,
PLA2G6, S1PR2, AMER3, PDAP1, RHOF, RNF157, PLD3, RAB40B, FFAR1, BSG, LOC440700, LIPH, AAAS, PPP2R5D, SAP30L, HMGCR, DNAJC27, OSBPL9, SLC6A6, FNTB, PHLDA2, CSTF2T, LINC00324, SEMG2, CCS,
NUTF2, ORC3, HNRNPD, SDHC, NOCT, TBC1D16, BHLHE41, MIR3650, CISD3, SNORD29, POC1B-GALNT4, DNAJB12, MTMR14, E2F3, TASOR2, CDC42SE1, NIPA2, PCGF1, DHRS4L1, FNDC1, EML4, ITGA5, CCDC14, PPP1R15A, TIGD7,
NFXL1, MIR3648-1, IRF2, TMEM190, MAP3K14, TIMP1, ABRACL, PFDN5, SLC9A8, STIMATE-MUSTN1, ARHGAP23, GUF1, SPTLC1, RNF44, PIP4K2B, MTDH, PRPF3, SNORA14A, BRMS1L, FBXO6, HSP90B1, ABTB3, AIP, NFIX, NBEAL1,
TEX264, ARMH3, NUP153, CCN1, MAGIX, HIPK2, DUSP8, CNOT11, KCNH7, SNHG3, NRN1, POU2AF3, ANKRD19P, CDK2, MLPH, GMPS, MIX23, CHSY3, HNRNPM, ABL2, CD14, TLE3, RASSF9, LRSAM1, DGUOK,
EPHB1, RNF10, POLR2J4, PAK1, CCNG2, KIAA0232, SCAND1, POLR2J3, FOXJ2, C1orf174, GLYR1, STRN, MAP2K5, PPP3CA, CES2, KAT6A, ANKEF1, GBX1, MIR647, RBM42, GFM1, ACOT2, AATF, GNG5, OAS1,
BBC3, ACTR2, MRPL21, MIR1470, EPHA6, LOC145837, MTIF2, CLDN19, PAXX, AGTRAP, RNF139, EHBP1L1, TIMM17B, RIPOR3, PLPPR4, RFX5, SMAD7, LOC100288974, CD27, FBXO17, TIGD4, RAB7A, SRC, RNF19B, H3P6,
MACF1, DUS3L, SZRD1, JOSD1, FH, IMMP1L, SIX4, RASAL2, HDAC3, TBC1D22B, SPIDR, MYO5B, FOXN2, KCTD5, DDX24, CT83, TCF7, APOO, MLF2, CBY3, LOC100131655, F10, ARTN, MNX1, PRTN3,
CDK5RAP3, CEP126, LRCH3, COQ5, LOC646626, NSFL1C, NEMP1, TMEM214, C3orf18, MEAF6, LMAN1, DOHH, RAB39B, CFAP36, ITM2B, LOC100289561, RASSF7, SYS1, CEP89, PABIR1, MAN2A1, GAL3ST2, MB21D2, LAMB2, ITSN2,
SMARCA2, PABPN1, ESRRA, CFAP52, CSDE1, CA12, MBLAC1, SCAMP3, SPAG16, MAOB, H2AC18, B4GALNT1, DIP2B, MTPAP, LTB4R, CTIF, NAT9, LMBR1L, FLJ30679, DCUN1D5, HMCN1, DCTN2, MYO7A, SELENOT, CDKN3,
RNF4, ANTXR2, PTGS2, PRKACA, GCA, CHDH, SEPTIN2, CHST13, LINC00111, CARMIL2, PNKD, ACOT7, MXRA8, EIF4B, DNAJC16, PRSS21, SIK2, LAMTOR5, SACK1E, SMG6, F2, PCSK7, NSMF, COG6, ARHGAP11A,
SNORA50C, GOLGB1, RPL21P28, PRR15, MKI67, ATPAF2, CFAP119, REPS2, C8orf76, IRAK2, RIPK4, FYCO1, RPS23, MRPL13, GPR180, DNM1L, HAUS2, APLP1, CLMP, FAM156A, MIR3199-1, RBM22, IFIT1, GABRB1, HAT1,
PPP1R15B, ACHE, ATP7A, ISG15, C2orf68, CDK13, ARFGAP1, SAP18, FAM86EP, EFR3A, SLC12A9, CYB561A3, FBXL9P, SCN8A, HMOX2, DTL, NCF4, NKAIN2, SMG9, PSMG4, PATZ1, RBL2, OCA2, PRDM15, CCNB2,
MGC72080, MDH1, ACTR1B, PLEKHA1, QNG1, GPSM2, ABCB6, ALX1, PSMC1, PRDM10-DT, NONO, SF3A2, DHX38, ROM1, ANP32B, PALM2AKAP2, NPY2R, SPIRE1, DHRS7, SYT5, FIMP1, ACBD6, SAA3P, FKBP15, GALNT14,
ELP4, SHF, NGEF, PGD, PUM3, STRADA, MCM3, TM4SF19-DYNLT2B, ARL14EP, NAPA, MIR4738, HAUS5, SSH1, SMIM10L2B, SNORA31, PSMA3-AS1, SNORD99, DUSP12, KCNJ18, GID8, HIBCH, HARS1, MRPL34, C2orf15, HIRIP3,
GREB1, MECP2, STRADB, GALR3, CYLD, NOTCH1, PCF11, RNF19A, ATXN10, GCDH, PPIL4, ALDH4A1, SCAMP5, LOC391322, PEX5, LOXL2, CPNE7, SNORA17B, CNOT6, PPP3R1, PPFIA3, PPP6R3, EOMES, ALMS1, MSL1,
CTNNA2, DLG2, SNORD26, PEA15, NOP2, EWSR1, FUT8, LOC441242, RIF1, CCT7, H4C8, HOXA10, IFT27, MIR181A2HG, DNAH7, EI24, NME7, NADK, IL1RAP, PPARD, HAX1, GALNT18, ACO1, CLIC4, LDB1,
PPP1R21, LOC100288181, RELN, PITPNA, LBH, PUSL1, ARMC2, RBKS, NAGPA, SENP6, FBXO38, RPF2, MIR132, SEMA3G, PON2, CD164, SNORD45B, CPSF2, NDUFA3, SKA1, PRR7, HECTD1, PIGZ, GLI1, PBX2,
SUMO1, CKLF-CMTM1, PHLDA3, GIT2, SYT17, MRPS24, ARF3, METTL5, EVC, FYB2, CAVIN1, SORD, ERG28, BLMH, CCDC138, SNORD35B, MIR642B, EFEMP2, FAM204A, CTCF, PEX16, PIGA, EP400, LRP10, ALB,
PLAAT3, FBXO21, FBXO24, STMN2, MARVELD1, SOX21, TMEM179B, MECR, SULF2, BCL2L2, CRELD1, CHTF18, NDUFS1, SPEF2, RPL5, DKC1, HOXB6, PYCR3, NGB, SETD7, DPH6, DBP, MYLIP, PSMD13, ATG101,
IMPACT, EPS15L1, GRB7, TBC1D5, APLP2, MYBPC2, BRI3BP, FBXL19-AS1, AKAP12, HRAS, CHD5, RAB1A, COPS2, PAK4, ABCG1, PHKG1, HIF1A, CTNNBIP1, FAM86HP, MELTF, NAT10, CCDC25, ECRG4, NSUN7, EDRF1,
MED11, SRPRA, SLC22A11, FAAP20, COX14, DNAH11, POLR1G, CCDC60, PNPLA6, NFE2L3, RALGAPA2, INCA1, LDLR, OR4S1, RAP1B, CEP43, PSMD8, DSG2, ATXN1L, STX6, APBA3, ACY3, LRRCC1, NCEH1, PDE7A,
RSRP1, TBC1D9, MBNL1, IQCB1, MVD, RNASEK, CPLANE1, MIR29B1, MYEF2, MRPL45P2, EPHA7, SNX16, GGN, ACOT12, CHURC1-FNTB, LOC100130093, SRSF2, ELAC1, HTT, FAM222A, SUMO2, MIR155, FOXA1, LEPROT, ARRB2,
SLX4, RNF181, NLN, RAP1A, CUL4A, RUMY4, ALG10, PPP4R3B, GBP5, SECTM1, MCAT, RBSN, PDCL3, MIIP, MIGA2, ADAM19, ANGEL1, SNORD81, DNAAF11, GJC1, SSNA1, FAM13A, NOP56, KDM7A, MYL6B,
ALDH18A1, PSMA6, NME3, PRPF40A, CCNT2, KCTD11, DNAI7, LOC100507053, NRP1, TMEM117, CHD6, TSLIG3A, ERF, STYXL1, SUMF2, MAGI3, UQCC6, CDK6, ERCC1, MITD1, CFAP20DC, PRICKLE3, SYTL1, DNAJC1, FADS2,
CEP350, THRA, MROH8, PEDS1, CYP26A1, KIAA1549, CHMP2B, ELAVL1, EIF4EBP1, FAM234B, NCOA3, TBCB, G6PC3, MIR130B, FMNL1, HMGCS1, KIF15, GLCE, SEC24D, ATF7, RHOBTB2, DPM2, RABGAP1L, SPRED2, FBXL13,
SLC25A48, BTF3P11, PRR35, FGFR1OP2, ENTPD3-AS1, EMC8, H2BC3, PPP2R3C, ITGAV, REC8, MTHFSD, ISG20L2, HACD1, CATSPERZ, LRR1, C14orf39, CDKN2A, SRPK2, SH3BP2, KIAA0586, ERCC5, SLC7A6OS, H1-10-AS1, HELQ, ATOH8,
DNAJA1, CBFA2T2, ADAM12, NR2F6, PRO0611, HSD17B7, MED1, MIR1469, ATP6V1G1, NRN1L, ASB16-AS1, NECAB3, HMGN4, CAHM, MKRN1, ANKRD36B, IBTK, NDUFA12, ANK1, RPL26L1, DIDO1, HGS, PARVA, IL24, SMIM29,
MIS18BP1, ATP5MC3, PANK3, NDRG2, SNORD47, DOT1L, DIMT1, PLXDC1, PRPS1, GPHN, LEMD3, BHMT, ANAPC16, RIC1, NEK3, CLVS2, TGFBR2, PUF60, CNOT7, NPHP3-AS1, ADIPOR1, PTCD3, PRKN, ATP6V0E1, NOPCHAP1,
TMEM134, PSMC2, TFRC, SERTAD1, CENPM, NNMT, CA7, LSM11, KLHDC3, ATXN2L, MMP7, CTTNBP2NL, PDK4, AFG2B, NDFIP1, HDAC11, OTUD1, HEXD, RSBN1L, ESF1, SNX6, MIR4466, PTPN3, LOC145783, MIR196B,
HSPB1, AGMAT, KCNA4, HSBP1, RAB4B, H2AC11, C6orf89, STXBP2, TMEM223, ENKD1, FLOT2, SUPV3L1, MIF4GD, PKN2, GIMAP8, RHEBL1, CLN6, RSRC1, MAPK13, CCDC124, LAMTOR2, RNF149, TMEM219, STK10, PLPPR2,
EXOC6B, CEP85, EZH2, BIN3, ELAVL2, AGPAT3, IL22RA1, CDK8, MTRF1, BRD10, HSDL2, PVT1, POLDIP3, ADARB2, TMEM129, FLJ36777, CIMIP6, PIF1, DPYD, GPN3, NES, NUDT15, CCDC6, CSE1L, SNORD58C,
NRROS, PLIN2, NTPCR, BANP, RELB, TMED2, SNRPD3, IPMK, MTERF1, PCNA, NUP98, EXOSC3, SH3BGRL, TDRD3, ATXN2, RHOT1, CCDC34, GALE, MAP3K13, SLC25A10, OSBPL1A, H2BC10, REV3L, BTBD6, SYK,
TEX22, RIN1, SEPTIN8, GUSB, DLST, ANAPC11, GRB10, LCORL, MSTO2P, CYP2W1, COPS5, POLR1C, MAT2A, RANBP3, C1QBP, RAE1, TM4SF1, MIR339, CSGALNACT2, HMGB3, SEC61B, CYB5R5, P2RX6P, STK35, MTBP,
SIN3A, SEC14L5, CDIN1, PMS2P3, TBC1D19, ERLIN1, LIN37, JPT2, SFT2D1, RCC1, COL4A6, XTBD1, FEM1C, AHSG, SDHB, SUFU, ANAPC7, INPP5J, EEF1A1, SHROOM1, CACNB4, OMA1, SAP130, SEPT5-GP1BB, CEACAM1,
PTGES2, RAD54L, RSU1, GTF2H1, RTL5, CASP6, NDUFA6, AREL1, ERLIN2, DHRS7B, NHERF1, SGO2, HIRA, COMMD4, SCRN1, MRPS25, LMO4, MYBL2, C2orf42, JAGN1, IFT81, BTN2A2, MIEN1, SNORA21, BPTF,
SERPINE1, AIMP1, MIR3158-2, BCL2L11, ODC1, STIMATE, HNF4A, DTNBP1, SPINT2, TANGO6, EMP3, LINC00310, BBS9, RAB43, IMPA1, PSMD9, SH2D3A, AP4S1, CGREF1, LCMT2, H2BC4, SNX5, GPR108, PPP1R14B, MIR675,
TESC, QPRT, SLC7A11, MSANTD3, FOXQ1, WDCP, OSGIN2, NUDT7, RRS1, NSG2, SPTBN4, COMMD6, SNORD76, SORT1, ARAP1, PHLPP1, HUWE1, PRH1-PRR4, TIMM29, TCP11L1, CD8A, SLC25A32, SNORA6, LMNTD2, PEAK1,
PCID2, IRF2BP2, ADGRA3, RPIA, CAPZA1, LOC100131496, ABCA2, PRPF19, COLGALT1, TELO2, DBF4, SNORD36C, RBM12, TBCD, LCNL1, EGFEM1P, APOC1, LDHD, ATP5ME, NBR2, COG8, NRSN2, HINT3, GABARAP, MARCHF2,
CEBPZ, MIR4276, COPB2, ERN1, DCAF10, LMAN2L, GPER1, HEBP1, NR4A2, BCL11A, CIMIP5, ALDH1B1, INTS10, SP5, PES1, ADORA2A, SEMA5A, MRPL46, AHSA2P, RNU11, MRM2, MLLT1, DR1, OST4, FAM174C,
EMG1, IKZF5, ETNK2, MEF2D, MIR18A, METTL2B, CDK5R1, TMEM116, TMEM121, PSMC3IP, BAG2, CHMP3, CASP4, C6orf52, SRSF10, GSTCD, HPSE2, MIR26A1, MRPL54, TESMIN, DUSP6, CDC42BPA, GAK, IDI1, CLEC16A,
CCDC169-SOHLH2, DYNC1LI1, PLAT, PSMD3, PCCB, NDUFA7, RRP12, SNORD2, CCNDBP1, MAP2K2, SNORD139, MIMS1, PLPP5, ENOPH1, LOC91450, COL14A1, IQCE, TMEM128, LIMS1, LYPD3, MLST8, EEF2, EPG5, FRA10AC1, IQGAP2,
NRBF2, LOC100506844, HELZ2, CFAP69, NANS, SLC39A6, SOWAHB, MOSPD1, DPYSL5, ATL3, TIPIN, BAHD1, MVK, LOC100287042, FUCA1, CCT8, TMEM183BP, CAND1, CXCR4, C7orf57, HR, GPBP1, CCDC134, RMP64, KISS1R,
RNFT2, NRG2, EXOC8, LOC100130880, INTS4, POLR3GL, CDC42EP1, KYAT1, SERHL, DCTN3, STAU1, DAPK1, KNL1, LOC646903, GART, WASHC2A, MIRLET7I, TBC1D23, ARL2BP, TANGO2, SMIM11, ACOXL, RALGDS, THBD, ARPC5,
SPAG7, PTPDC1, CCDC102B, THAP2, PTPN2, TGFB3, GDPGP1, P2RY2, PPP3CA-DT, SNORA71E, LTBP3, LDLRAD1, NBPF10, CCDC32, AMN1, ME3, NDUFAF6, GNA13, DAZAP1, FAM114A2, ARID5A, ATF6, SLF1, CHRNA5, FOXB1,
MED28, CASP3, GLO1, ASB2, SFPQ, MIR3654, FIGLA, GFM2, SNORD45C, NUDT4B, MAP3K10, SCGB1C1, TAX1BP3, SNX18, SNAP47, NDUFA10, TBL1XR1, SLTM, HSD17B14, PYDC1, CDCA7L, C5orf24, PRSS33, COPS7B, CARD10,
GFI1B, NLRP1, MMGT1, CEP162, RUSC1-AS1, ARSJ, DNM2, TMEM123, FAM53B, ANKRA2, SLC13A3, H2AZ1, H1-4, PTOV1, PGPEP1, CASP2, CCDC191, ATAD3B, FGF11, GOLGA8B, OXA1L, BAX, PIN1, HAPLN3, CORIN,
CPLANE2, FUNDC2, MED13, POFUT3, CETN3, BMF, CTDNEP1, H2AC21, LAPTM4B, RPLP0, HEXA-AS1, LONP1, MIR4663, MT1X, ACAA1, EIF5A, H4C1, LRRC8B, AP1M1, DRD1, MCM10, ELK4, PJVK, NBN, AGBL3,
INO80B-WBP1, TENT4A, CENPS-CORT, RAB5A, BROX, TMEM144, C2CD5, MIEF2, KLHDC8B, CYP27B1, DDX49, PIAS3, BOP1, GIGYF2, SMAD1, LIME1, FGGY, FUCA2, PPP1R3F, PEX2, NIBAN2, QTRT2, MYO1B, PDCD4, POU3F1,
IL2RB, SMC3, OPLAH, RPS29, INTS12, PSMD7, SNORD49B, LRRC3, SPHK1, CIAO2B, SAMD1, VCF1, HSF2BP, FAM111A, RBFA, HMG20A, DNAJC2, RAB40C, THAP6, DPP8, SFN, ECH1, CDH5, RAB1B, SLC25A24,
CDK19, NOC2L, POLRMT, MIR3936, B4GALT6, PRDM8, ATP5MF-PTCD1, MALT1, NSA2, DUSP2, ADHFE1, HACD2, NGLY1, KIAA2013, PANX1, ME1, GOLGA5, CARD9, HOXD8, GCFC2, LAMTOR1, SIL1, HLTF, IFI35, GOT2,
RNF123, NUMBL, ERBB4, SUPT5H, ATF4, NRF1, RPS19BP1, SNED1, HNRNPA1, SCARNA27, GRK6, ERVK13-1, ACTA2, CHAT, RIGI, SCNN1G, CCSER2, LOC100288069, SIRT3, NUDT8, CHAC1, MPND, LOC100130950, QPCTL, LHX2,
MANBA, MIR3178, NAPRT, CLTB, LGMN, NT5C2, EPSTI1, SKIL, ENOSF1, CENPT, RMDN1, ELL2, UQCC5, ASNS, ANKRD49, CDR2, CLDN16, COBL, TIGD2, IL17RA, RPRD1B, KIF3B, FAM89B, ARMC6, DCAF15,
ANKRD13C-DT, KCTD7, P4HA1, SIRT5, PTPN7, ANXA1, SPACA5, GOLGA1, BLOC1S1, LINC00467, ANKRD28, CDC42SE2, TBCE, ATRAID, SRXN1, ERP29, DDX59, MTMR2, NPC1L1, FIG4, MIR17, SYNGAP1, TIMM13, MIR320B1
